Organism: Mus musculus
Source: Gene Ontology annotations
Aspect: biological process
Evidence codes: IBA biological aspect of ancestor; IDA direct assay; IEA electronic annotation; IGI genetic interaction; ISO sequence orthology

Genes annotated directly (5):
- Fnta (farnesyltransferase, CAAX box, alpha): involved in, IEA; ISO
- Hdac6 (histone deacetylase 6): involved in, IEA; ISO
- Map2 (microtubule-associated protein 2): involved in, IBA
- Map4 (microtubule-associated protein 4): involved in, IBA
- Mapt (microtubule-associated protein tau): acts upstream of or within, IDA PMID:18202255 | involved in, IGI with Hdac6 (occurs in hippocampal neuron; occurs in cerebral cortex neuron) PMID:19457097; IBA; ISO

Further genes annotated to more specific terms (65):
Adam7 Anxa5 Bbs1 Bbs2 Bbs4 Borcs5 Caly Catsper1 Ccdc39 Ccdc40 Ccr6 Cfap20 Cfap206 Cfap298 Cfap43 Cfap45 Cfap69 Clxn Cnih2 Cyb5d1 Defb1 Dnaaf1 Dnah11 Drc1 Drc2
Dynlt2b Eppin Fez1 Gas2l2 Grk2 Hap1 Iqcf1 Irgc Kif3a Kif9 Lamp1 Mecp2 Mkks Nefh Odad2 Or4m1 Prdm14 Rgn Rnase10 Rnase9 Rsph4a Rufy3 Rufy4 Spag6l Spinkl
Stk11 Tac1 Tac2 Tac4 Tacr1 Tacr2 Tacr3 Tex101 Tppp2 Trim46 Trim58 Ttc21b Ttll6 Wfdc6a Wfdc6b

GO term: regulation of microtubule-based movement
Any process that modulates the rate, frequency, or extent of microtubule-based movement, the movement of organelles, other microtubules and other particles along microtubules, mediated by motor proteins.
Identifier: GO:0060632
Parent terms: is a regulation of microtubule-based process
Regulates: regulates microtubule-based movement
Child terms with annotated genes: regulation of cilium movement (48); regulation of organelle transport along microtubule (11); regulation of axo-dendritic protein transport (1); regulation of intraciliary retrograde transport (3); regulation of retrograde axon cargo transport (4)
